Organism: Homo sapiens
Source: Gene Ontology annotations
Aspect: biological process
Evidence codes: IMP mutant phenotype; IPI physical interaction; ISS sequence or structural similarity; TAS traceable author statement

Genes annotated directly (10):
- MLF1 (myeloid leukemia factor 1): acts upstream of positive effect, IPI with COPS3 PMID:15861129
- NOP53 (NOP53 ribosome biogenesis factor): involved in, IMP PMID:22522597; IMP PMID:24120868; IMP PMID:24556985; IMP PMID:27829214
- RRS1 (regulator of ribosome synthesis 1): involved in, IMP PMID:24120868
- NOP2 (NOP2 nucleolar protein): involved in, IMP PMID:24120868
- BOP1 (BOP1 ribosomal biogenesis factor): involved in, IMP PMID:24120868
- PAK1IP1 (PAK1 interacting protein 1): involved in, IMP PMID:24120868
- URB2 (URB2 ribosome biogenesis homolog): involved in, ISS
- RPL11 (ribosomal protein L11): involved in, IMP PMID:24120868
- RPL5 (ribosomal protein L5): involved in, IMP PMID:24120868
- RPF2 (ribosome production factor 2 homolog): involved in, IMP PMID:24120868

Genes annotated directly: involved in, TAS (28):
ATM MTOR USP2 STK11 MAP2K6 SMYD2 RNF34 TP53RK AKT1 SETD9 HIPK2 PIP4P1 CHEK2 DYRK2 USP7 TAF1 PRMT5 NUAK1 SGK1 CHEK1 AURKB PLK3 KAT6A RFFL EP300
KMT5A AURKA MAPKAPK5

Further genes annotated to more specific terms (74):
- MDM2 (MDM2 proto-oncogene)
- RPS7 (ribosomal protein S7)
- RAD54B (RAD54 homolog B)
- BCL2L12 (BCL2 like 12)
- DVL2 (dishevelled segment polarity protein 2)
- ZNHIT1 (zinc finger HIT-type containing 1)
- MDM4 (MDM4 regulator of p53)
- CD44 (CD44 molecule (IN blood group))
- TWIST1 (twist family bHLH transcription factor 1)
- PSMD10 (proteasome 26S subunit, non-ATPase 10)
- TAF9B (TATA-box binding protein associated factor 9b)
- CDKN2A (cyclin dependent kinase inhibitor 2A)
- TRIAP1 (TP53 regulated inhibitor of apoptosis 1)
- YJU2 (YJU2 splicing factor homolog)
- SNAI2 (snail family transcriptional repressor 2)
- MLXIPL (MLX interacting protein like)
- BCL2 (BCL2 apoptosis regulator)
- LINC01134 (long independently transcribed non-coding RNA 1134)
- MARCHF7 (membrane associated ring-CH-type finger 7)
- RPL37 (ribosomal protein L37)
- RPL23 (ribosomal protein L23)
- DYRK3 (dual specificity tyrosine phosphorylation regulated kinase 3)
- DDX5 (DEAD-box helicase 5)
- PDCD5 (programmed cell death 5)
- AARS1 (alanyl-tRNA synthetase 1)
- PYHIN1 (pyrin and HIN domain family member 1)
- HIC1 (HIC ZBTB transcriptional repressor 1)
- EEF1E1 (eukaryotic translation elongation factor 1 epsilon 1)
- KDM1A (lysine demethylase 1A)
- ING2 (inhibitor of growth family member 2)
- SMARCA4 (SWI/SNF related BAF chromatin remodeling complex subunit ATPase 4)
- ARMC10 (armadillo repeat containing 10)
- CDK5RAP3 (CDK5 regulatory subunit associated protein 3)
- TAF9 (TATA-box binding protein associated factor 9)
- MIR21 (microRNA 21)
- SOX4 (SRY-box transcription factor 4)
- ING4 (inhibitor of growth family member 4)
- ATR (ATR checkpoint kinase)
- ANKRD1 (ankyrin repeat domain 1)
- FAM193A (family with sequence similarity 193 member A)
- RPS15 (ribosomal protein S15)
- PPEF1 (protein phosphatase with EF-hand domain 1)
- RPS20 (ribosomal protein S20)
- PMAIP1 (phorbol-12-myristate-13-acetate-induced protein 1)
- MSX1 (msh homeobox 1)
- TP53BP1 (tumor protein p53 binding protein 1)
- KAT5 (lysine acetyltransferase 5)
- PRKN (parkin RBR E3 ubiquitin protein ligase)
- ATAD5 (ATPase family AAA domain containing 5)
- PLA2R1 (phospholipase A2 receptor 1)
- PPP1R15A (protein phosphatase 1 regulatory subunit 15A)
- PML (PML nuclear body scaffold)
- UBB (ubiquitin B)
- SNAI1 (snail family transcriptional repressor 1)
- PTTG1IP (PTTG1 interacting protein)
- MUC1 (mucin 1, cell surface associated)
- SPRED2 (sprouty related EVH1 domain containing 2)
- SPRED1 (sprouty related EVH1 domain containing 1)
- MIR186 (microRNA 186)
- HEXIM1 (HEXIM P-TEFb complex subunit 1)
- SIRT1 (sirtuin 1)
- HAPSTR1 (HUWE1 associated protein modifying stress responses)
- MYC (MYC proto-oncogene, bHLH transcription factor)
- MORN3 (MORN repeat containing 3)
- MIF (macrophage migration inhibitory factor)
- CD74 (CD74 molecule)
- ZNF385A (zinc finger protein 385A)
- DYRK1A (dual specificity tyrosine phosphorylation regulated kinase 1A)
- CSNK2A1 (casein kinase 2 alpha 1)
- EIF5A (eukaryotic translation initiation factor 5A)
- TAF3 (TATA-box binding protein associated factor 3)
- CHD5 (chromodomain helicase DNA binding protein 5)
- COPS3 (COP9 signalosome subunit 3)
- RPL26 (ribosomal protein L26)

GO term: regulation of signal transduction by p53 class mediator
Any process that modulates the frequency, rate or extent of signal transduction by p53 class mediator.
Identifier: GO:1901796
Parent terms: is a regulation of intracellular signal transduction
Regulates: regulates signal transduction by p53 class mediator
Child terms with annotated genes: regulation of DNA damage response, signal transduction by p53 class mediator (36); negative regulation of signal transduction by p53 class mediator (41); positive regulation of signal transduction by p53 class mediator (38); regulation of intrinsic apoptotic signaling pathway by p53 class mediator (31)
